# GO0008643 carbohydrate transport

Organism: Homo sapiens
Source: miEAA, miRWalk GO mature

microRNAs (36):
- hsa-miR-142-3p
- hsa-miR-26a-5p
- hsa-miR-26b-5p
- hsa-miR-122-5p
- hsa-miR-331-3p
- hsa-miR-124-3p
- hsa-miR-181a-5p
- hsa-miR-184
- hsa-miR-212-3p
- hsa-miR-1-3p
- hsa-miR-1296-5p
- hsa-miR-16-5p
- hsa-miR-17-5p
- hsa-miR-192-5p
- hsa-miR-708-5p
- hsa-miR-133a-3p
- hsa-miR-375-3p
- hsa-miR-32-5p
- hsa-miR-130b-3p
- hsa-miR-877-3p
- hsa-miR-34a-5p
- hsa-miR-149-5p
- hsa-let-7e-5p
- hsa-miR-98-5p
- hsa-miR-182-3p
- hsa-let-7a-5p
- hsa-miR-423-3p
- hsa-miR-21-5p
- hsa-miR-744-5p
- hsa-miR-193b-3p
- hsa-miR-330-5p
- hsa-miR-335-5p
- hsa-miR-19b-3p
- hsa-miR-215-5p
- hsa-miR-30a-5p
- hsa-miR-373-3p
